establishment or maintenance of transmembrane electrochemical gradient
Canis lupus familiaris, Gene Ontology annotations

The directed movement of ions to establish or maintain an electrochemical gradient across a membrane by means of some agent such as a transporter or pore.

Identifier: GO:0010248
Parent terms: is a monoatomic ion transmembrane transport
Aspect: biological process
Evidence codes: IEA electronic annotation

Genes annotated directly: involved in, IEA (6):
- ATP12A (ATPase H+/K+ transporting non-gastric alpha2 subunit)
- ATP1A3 (ATPase Na+/K+ transporting subunit alpha 3)
- ATP1A1 (ATPase Na+/K+ transporting subunit alpha 1)
- ATP1B1 (ATPase Na+/K+ transporting subunit beta 1)
- ATP1A2 (ATPase Na+/K+ transporting subunit alpha 2)
- ATP4A (ATPase H+/K+ transporting subunit alpha)
